abnormality of the small intestine
Homo sapiens, Harmonizome dataset HPO Gene-Disease Associations

An abnormality of the small intestine. (Human Phenotype Ontology, HP_0002244)

Link: http://compbio.charite.de/hpoweb/showterm?id=HP:0002244
Set type: phenotype
Association: gene-phenotype associations by mapping disease genes to disease phenotypes
Measurement: association by data aggregation

Genes (84):
- CEP57 (centrosomal protein 57)
- MTTP (microsomal triglyceride transfer protein)
- ABCB11 (ATP binding cassette subfamily B member 11)
- MYO5B (myosin VB)
- ITGB4 (integrin subunit beta 4)
- PCSK1 (proprotein convertase subtilisin/kexin type 1)
- TTC7A (tetratricopeptide repeat domain 7A)
- PEX12 (peroxisomal biogenesis factor 12)
- STRA6 (signaling receptor and transporter of retinol STRA6)
- SPINK1 (serine peptidase inhibitor Kazal type 1)
- CCBE1 (collagen and calcium binding EGF domains 1)
- LIPA (lipase A, lysosomal acid type)
- ACTG2 (actin gamma 2, smooth muscle)
- DGAT1 (diacylglycerol O-acyltransferase 1)
- COX4I2 (cytochrome c oxidase subunit 4I2)
- BUB3 (BUB3 mitotic checkpoint protein)
- HSD3B7 (hydroxy-delta-5-steroid dehydrogenase, 3 beta- and steroid delta-isomerase 7)
- FANCM (FA complementation group M)
- AKR1D1 (aldo-keto reductase family 1 member D1)
- FANCD2 (FA complementation group D2)
- ALG3 (ALG3 alpha-1,3- mannosyltransferase)
- FBN2 (fibrillin 2)
- SALL1 (spalt like transcription factor 1)
- RFXANK (regulatory factor X associated ankyrin containing protein)
- TJP2 (tight junction protein 2)
- FANCA (FA complementation group A)
- AMACR (alpha-methylacyl-CoA racemase)
- GATA1 (GATA binding protein 1)
- RAD51C (RAD51 paralog C)
- FOXF1 (forkhead box F1)
- LBR (lamin B receptor)
- RFX5 (regulatory factor X5)
- CHST14 (carbohydrate sulfotransferase 14)
- APOB (apolipoprotein B)
- RFX6 (regulatory factor X6)
- FANCB (FA complementation group B)
- EPCAM (epithelial cell adhesion molecule)
- STAT3 (signal transducer and activator of transcription 3)
- CHD7 (chromodomain helicase DNA binding protein 7)
- ERCC4 (ERCC excision repair 4, endonuclease catalytic subunit)
- BUB1 (BUB1 mitotic checkpoint serine/threonine kinase)
- FGFR1 (fibroblast growth factor receptor 1)
- BUB1B (BUB1 mitotic checkpoint serine/threonine kinase B)
- ITGA6 (integrin subunit alpha 6)
- SKIC2 (SKI2 subunit of superkiller complex)
- RFXAP (regulatory factor X associated protein)
- MYCN (MYCN proto-oncogene, bHLH transcription factor)
- FOXP3 (forkhead box P3)
- DIS3L2 (DIS3 like 3'-5' exoribonuclease 2)
- SLX4 (SLX4 structure-specific endonuclease subunit)
- BRCA2 (BRCA2 DNA repair associated)
- PORCN (porcupine O-acyltransferase)
- SHH (sonic hedgehog signaling molecule)
- EPHX1 (epoxide hydrolase 1)
- PRSS1 (serine protease 1)
- MPI (mannose phosphate isomerase)
- GPC3 (glypican 3)
- SAR1B (secretion associated Ras related GTPase 1B)
- PALB2 (partner and localizer of BRCA2)
- BRIP1 (BRCA1 interacting DNA helicase 1)
- FANCF (FA complementation group F)
- GRIP1 (glutamate receptor interacting protein 1)
- BAAT (bile acid-CoA:amino acid N-acyltransferase)
- FANCI (FA complementation group I)
- FANCG (FA complementation group G)
- PNLIP (pancreatic lipase)
- FREM2 (FRAS1 related extracellular matrix 2)
- PLG (plasminogen)
- FANCC (FA complementation group C)
- SKIC3 (SKI3 subunit of superkiller complex)
- ATP8B1 (ATPase phospholipid transporting 8B1)
- SRCAP (Snf2 related CREBBP activator protein)
- SBDS (SBDS ribosome maturation factor)
- RARB (retinoic acid receptor beta)
- FANCE (FA complementation group E)
- FANCL (FA complementation group L)
- SEMA3E (semaphorin 3E)
- SLC10A2 (solute carrier family 10 member 2)
- RBM8A (RNA binding motif protein 8A)
- CIITA (class II major histocompatibility complex transactivator)
- CYP7B1 (cytochrome P450 family 7 subfamily B member 1)
- FRAS1 (Fraser extracellular matrix complex subunit 1)
- ADAM17 (ADAM metallopeptidase domain 17)
- SPINK5 (serine peptidase inhibitor Kazal type 5)
